Organism: Homo sapiens
Source: miEAA, NPInter mature

microRNAs (7):
- hsa-miR-138-2-3p
- hsa-miR-193b-3p
- hsa-miR-218-1-3p
- hsa-miR-328-3p
- hsa-miR-493-3p
- hsa-miR-668-3p
- hsa-miR-670-5p

microRNA set: RAD52
